# MN-60

Organism: Homo sapiens
Source: Harmonizome dataset COSMIC Cell Line Gene CNV Profiles
Set type: cell line
Association: gene-cell line associations by copy number variation of gene across cell lines
Measurement: copy number variation by microarray

disease: leukemia, B cell (Cell Line Ontology, CLO_0007808)

Low copy number (8):
ZNF280B ZNF280A PRAME LOC648691 POM121L1P GGTLC2 BCR MIR650
